Set: Microphthalmia syndromic 3
Species: Homo sapiens
Database: Enrichr library Rare Diseases GeneRIF Gene Lists
Set type: genes associated with a disease
Resource: https://www.ncbi.nlm.nih.gov/gene/about-generif

Genes (11):
BCOR, C12orf57, EFHC2, MAOB, MITF, NAA10, OTX2, PAX6, SKI, SOX2, STRA6
